# AAUUUUA

Organism: Homo sapiens
Source: miEAA, miRBase Seed family mature

microRNAs (1):
hsa-miR-590-3p
